# regulation of regulatory ncRNA processing (GO:0070920)

Organism: Mus musculus
Source: miEAA, GO Annotations indirect mature

microRNAs (1):
- mmu-miR-125b-5p
